Set: Chiari malformation type 2
Species: Homo sapiens
Database: Enrichr library Rare Diseases GeneRIF Gene Lists
Set type: genes associated with a disease
Resource: https://www.ncbi.nlm.nih.gov/gene/about-generif

Genes (12):
BMP1, DKK1, LRP4, NFIA, NGF, PAX3, POU5F1, RB1, SERPINC1, TBL1XR1, TGFB1, VIM
